Organism: Homo sapiens
Source: Harmonizome dataset COMPARTMENTS Curated Protein Localization Evidence Scores
Set type: cellular component
Association: protein-cellular component associations by integrating evidence from manual literature curation
Measurement: association by literature curation

Genes (3):
- KCNJ11 (potassium inwardly rectifying channel subfamily J member 11)
- ABCC9 (ATP binding cassette subfamily C member 9)
- KCNJ8 (potassium inwardly rectifying channel subfamily J member 8)

Set: atp-sensitive potassium channel complex
A protein complex that comprises four pore-forming (Kir6.x) and four regulatory sulphonylurea receptor (SURx) subunits and forms a transmembrane channel through which ions may pass. The opening and closing of the channel is regulated by ATP: binding of ATP to the Kir6.2 subunit inhibits channel activity, whereas binding of Mg2+-complexed ATP or ADP to the SUR1 subunit stimulates channel activity. (Gene Ontology, GO_0008282)
